Gene list: RPL36AL
Species: Homo sapiens
Database: Harmonizome dataset Pathway Commons Protein-Protein Interactions
Description: ribosomal protein L36a-like. Cytoplasmic ribosomes, organelles that catalyze protein synthesis, consist of a small 40S subunit and a large 60S subunit. Together these subunits are composed of 4 RNA species and approximately 80 structurally distinct proteins. This gene encodes a ribosomal protein that is a component of the 60S subunit. The protein, which shares sequence similarity with yeast ribosomal protein L44, belongs to the L44E (L36AE) family of ribosomal proteins. This gene and the human gene officially named ribosomal protein L36a (RPL36A) encode nearly identical proteins; however, they are distinct genes. Although the name of this gene has been referred to as ribosomal protein L36a (RPL36A), its official name is ribosomal protein L36a-like (RPL36AL). As is typical for genes encoding ribosomal proteins, there are multiple processed pseudogenes of this gene dispersed through the genome. [provided by RefSeq, Jul 2008] (NCBI Entrez Gene Database, 6166)
Link: http://www.ncbi.nlm.nih.gov/gene/6166
Set type: interacting protein
Association: protein-protein associations from low-throughput or high-throughput protein-protein interaction data
Measurement: association by data aggregation

Genes (571):
ABCC5, ACAD11, ACSM2B, ACTA2, ACTB, ACTC1, ACTG2, ACTN1, ACTN3, ACTR2, ACTR3, ADAR, AGL, AHNAK, AIFM1, AKAP8, AKAP9, ALKBH7, ANAPC5, ANKFY1, ANXA2, AP2A1, AP2M1, ARG1, ARPC2,
ARSB, ASB2, ATAD3A, ATAD3C, ATG2A, ATP5F1A, ATP5F1B, ATP9A, ATXN2L, BAIAP2L1, BAZ1A, BCLAF1, BICD1, BRD8, BRI3BP, C7orf25, CAPRIN1, CAPZB, CCAR1, CCDC106, CDC16, CDC5L, CGN, CHD4, CHM,
CKB, CLASP2, CLCF1, CLTC, CNN1, CNTRL, COIL, COPB2, COPG2, CPSF6, CPT1A, CSE1L, CTNNB1, CTTN, CWC15, CWC27, DAP3, DBN1, DDX17, DDX18, DDX21, DDX27, DDX39A, DDX3X, DDX3Y,
DDX41, DDX5, DDX50, DDX54, DDX6, DECR1, DEK, DHX15, DHX30, DHX9, DKC1, DLGAP4, DNAH2, DNAJB11, DNTTIP1, DOK6, DYNC2H1, EDC4, EEF1A1, EEF1A1P5, EEF1A2, EFTUD2, EIF2A, EIF2B4, EIF4A1,
EIF4G1, EIF4G3, EMD, ENO1, EP400, EPB41L5, EPPK1, EPS15L1, ESR1, ESR2, EWSR1, EXOSC10, EXOSC4, FAM120A, FAU, FIP1L1, FLG, FLNA, FLNB, FLNC, FMR1, FTSJ3, FUS, FXR2, G3BP1,
G3BP2, GAPDH, GCC2, GFAP, GIGYF1, GLYR1, GNB1, GNB2, GNB3, GNB4, GNL2, GNL3, GOLGA2, GOLGA3, GOLGA4, GRPEL1, GSK3B, GSN, GSPT1, GTF3C1, GTF3C2, GTF3C3, GTF3C4, GTF3C5, GTPBP4,
GYS1, H1-10, H1-2, H2AC12, H2AC13, H2AC14, H2AC19, H2AC20, H2AC25, H2AC4, H2AC6, H2AC7, H2AJ, H2AX, H2BC11, H2BC12, H2BC12L, H2BC13, H2BC14, H2BC15, H2BC17, H2BC18, H2BC21, H2BC26, H2BC3,
H2BC5, H2BC7, H2BC9, H3-3A, H3-4, H3C15, H3C2, H4C6, HACD3, HCFC1, HCFC2, HDAC1, HDAC2, HEATR4, HNRNPA0, HNRNPA1, HNRNPA1L2, HNRNPA2B1, HNRNPA3, HNRNPAB, HNRNPC, HNRNPCL1, HNRNPD, HNRNPF, HNRNPH1,
HNRNPH2, HNRNPK, HNRNPM, HNRNPR, HNRNPU, HNRNPUL1, HP1BP3, HR, HSD17B10, HSP90AB1, HSPA1B, HSPA1L, HSPA5, HSPA6, HSPA8, HSPA9, HSPD1, HTATSF1, IGF2BP1, IL25, ILF2, ILF3, INTS1, IQGAP1, JUP,
KANK2, KATNAL2, KHDRBS1, KRI1, LACTB, LAD1, LAMB1, LARP1, LARP4, LAS1L, LDHA, LDHB, LGALS7B, LIMA1, LONP1, LRRC1, LRRC59, LUC7L3, LUZP2, LYAR, LYZ, MAPKAPK2, MCCC1, MCCC2, MED1,
MED12, MED13, MED14, MED16, MED17, MED23, MED24, MED27, MED30, MED4, MIDEAS, MKI67, MLLT1, MOV10, MRPL44, MRPL45, MRPS15, MRPS17, MRPS2, MRPS21, MRPS22, MRPS27, MRPS31, MRPS35, MRPS5,
MRPS6, MRPS9, MTA2, MTDH, MYBBP1A, MYH13, MYH14, MYH4, MYH7, MYH7B, MYH9, MYL6, MYL6B, MYLK2, MYO1B, MYO1C, MYO1D, MYO3B, MYO6, NAT10, NBPF8, NCBP1, NCCRP1, NCOA3, NCOR1,
NEBL, NEFH, NKRF, NOLC1, NOP2, NOP56, NOP58, NPM1, NRIP1, NUCLEOLIN, NUMA1, NUP153, NUP205, PABPC1, PABPC1L, PABPC3, PABPC5, PARP1, PBRM1, PCCA, PCCB, PCMT1, PELP1, PES1, PGAM2,
PGAM5, PHB2, PIK3R4, PIP, PKP3, PLA2G7, PLEC, POF1B, POLR1E, POM121, POP1, POTEE, POTEF, PPIA, PPP1CA, PPRC1, PRDX3, PRDX4, PREPL, PRKDC, PRKRA, PROSER2, PRP4K, PRPF31, PRPH,
PRRC2C, PSIP1, PSMD1, PSMD12, PTCD3, PTPN23, PURA, PURB, PWP1, RACK1, RALY, RBBP4, RBBP7, RBM10, RBM14, RBM25, RBM28, RBM39, RBM43, RBM47, RBMX, RBMXL2, RDX, RFC1, RFC2,
RFC4, RIMS2, RMDN3, RPF2, RPL10, RPL10A, RPL11, RPL12, RPL13, RPL13A, RPL13AP3, RPL14, RPL15, RPL17, RPL18, RPL18A, RPL19, RPL21, RPL22, RPL23, RPL23A, RPL24, RPL26, RPL26L1, RPL27,
RPL27A, RPL28, RPL29, RPL3, RPL30, RPL31, RPL32, RPL34, RPL35, RPL35A, RPL36, RPL36A, RPL37A, RPL38, RPL3L, RPL4, RPL5, RPL6, RPL7, RPL7A, RPL8, RPLP0, RPLP0P6, RPLP1, RPN1,
RPN2, RPS10, RPS11, RPS12, RPS13, RPS14, RPS15A, RPS16, RPS17, RPS18, RPS19, RPS2, RPS20, RPS21, RPS23, RPS24, RPS25, RPS26, RPS27L, RPS3, RPS3A, RPS4X, RPS4Y1, RPS5, RPS6,
RPS7, RPS8, RPS9, RPSA, RRBP1, RRP1, RRP12, RRP1B, RSL1D1, RTCB, RUVBL1, RUVBL2, S100A7, S100A8, SCN1A, SCYL2, SEC61B, SEMG2, SENP3, SERBP1, SERPINB4, SF1, SF3A1, SF3B1, SF3B3,
SFN, SH3GLB1, SH3GLB2, SHOC2, SHROOM3, SIN3A, SIPA1L2, SLC25A5, SLC7A6, SMARCA5, SMARCC2, SMC1A, SMN2, SMTN, SND1, SNRPD1, SPOUT1, SPRR1B, SPTAN1, SPTBN1, SPTBN2, SRP9, SRPK1, SRPK2, SRRM1,
SRRM2, SRSF1, SRSF2, SRSF3, SRSF4, SRSF5, SRSF6, SRSF7, SSR1, STAU1, STK31, SUPT16H, SURF6, SYNCRIP, SYNGAP1, TAF15, TAF1D, TBL2, TCOF1, TECR, TEX10, TF, TFRC, THEM6, THOC6,
THRAP3, TMEM109, TOGARAM1, TOP1, TOP2A, TOP2B, TRIM24, TRIP12, TTC21B, TUBA1A, TUBA1C, U2AF2, U2SURP, UBA52, UBAP2L, UBB, UBC, UBL4A, UBN1, UBR3, UBTF, UNC45A, UPF1, UTP14A, UTP3,
VIM, VMAC, VPS13D, VPS41, WDR18, WDR36, WDR62, WNK4, YBX1, YBX3, YTHDF2, ZC3H18, ZC3HAV1, ZFP91, ZFR, ZNF346, ZNF512B, ZNF638, ZNHIT3, ZNRD2, ZSWIM9
